GO term: negative regulation of t-circle formation
Species: Danio rerio
Database: Gene Ontology annotations
Description: Any process that stops, prevents or reduces the frequency, rate or extent of t-circle formation.
Identifier: GO:1904430
Synonyms: down regulation of t-circle formation; down regulation of telomeric circle formation; down-regulation of t-circle formation; down-regulation of telomeric circle formation; downregulation of t-circle formation; downregulation of telomeric circle formation
Parent terms: is a negative regulation of DNA metabolic process; is a negative regulation of cellular component organization; is a regulation of t-circle formation
Regulates: negatively regulates t-circle formation
Aspect: biological process
Evidence codes: IBA biological aspect of ancestor

Genes annotated directly (1):
- rtel1 (regulator of telomere elongation helicase 1): involved in, IBA
